Organism: Homo sapiens
Source: Probes & Drugs

Targets (22):
- ADRA1A (adrenoceptor alpha 1A): biochemical pActivity 8.07
- ADRA1B (adrenoceptor alpha 1B): biochemical pActivity 8.07
- ADRA1D (adrenoceptor alpha 1D): biochemical pActivity 8.07
- CHRM1 (cholinergic receptor muscarinic 1): biochemical pActivity 6.2
- CHRM2 (cholinergic receptor muscarinic 2): biochemical pActivity 6.74
- CHRM3 (cholinergic receptor muscarinic 3): biochemical pActivity 5.89
- CHRM4 (cholinergic receptor muscarinic 4): biochemical pActivity 6.32
- CHRM5 (cholinergic receptor muscarinic 5): biochemical pActivity 5.41
- DRD1 (dopamine receptor D1): biochemical pActivity 9.48
- DRD2 (dopamine receptor D2): biochemical pActivity 9.3
- DRD3 (dopamine receptor D3): biochemical pActivity 9.48
- DRD4 (dopamine receptor D4): biochemical pActivity 9.48
- DRD5 (dopamine receptor D5): biochemical pActivity 9.48
- HTR1A (5-hydroxytryptamine receptor 1A): biochemical pActivity 7.89
- HTR1B (5-hydroxytryptamine receptor 1B): biochemical pActivity 7.89
- HTR1D (5-hydroxytryptamine receptor 1D): biochemical pActivity 7.89
- HTR1F (5-hydroxytryptamine receptor 1F): biochemical pActivity 7.89
- HTR2A (5-hydroxytryptamine receptor 2A): biochemical pActivity 9.02
- HTR2B (5-hydroxytryptamine receptor 2B): biochemical pActivity 9.02
- HTR2C (5-hydroxytryptamine receptor 2C): biochemical pActivity 9.02
- HTR6 (5-hydroxytryptamine receptor 6): antagonist; biochemical pActivity 6.0
- HTR7 (5-hydroxytryptamine receptor 7): antagonist; biochemical pActivity 9.19

Compound: TIOSPIRONE
